MTF1 (metal regulatory transcription factor 1)
Homo sapiens, ChEA3 tissue library, muscle

Content: genes co-expressed with the factor in samples of this tissue

Co-expressed genes (300):
IFT54, SLC25A44, NFKBIB, AKAP8, IRAK2, RNF135, ZNF343, DCAF1, ANKRD27, CDC16, CCDC47, PSMD12, EIF1, CAST, RP11-668G10.2, PATL1, RNF19B, AURKC, NFIC, DTX2P1, TMEM255B, WHAMM, EIF4G1, SYNJ1, TNIP3,
MSL3, BCL2A1, TOR1AIP1, FGR, TJAP1, DHX37, C2CD2L, LSG1, JMJD6, FAM120A, MTMR14, MARF1, NHEJ1, IKZF5, RP11-468E2.4, MBD2, TICAM1, UPF2, DNAJC25, HTATIP2, NFKB1, HEPHL1, YWHABP2, SUPT6H, ARL5AP2,
IMP4, CTD-3093B17.2, SLC9A8, MCOLN1, SOD2, AQP9, MAP2K3, TERF2, MLXIP, LDHAP4, GK, GAPDHP68, ZNF852, IL1RN, ACOD1, MACO1, HECTD3, KDM1B, MTND6P15, CTC-312O10.2, ATP5MF-PTCD1, CBLL1, PRDX3P4, YBX3, TNFAIP3,
IRAK3, MTCO3P23, AC067945.3, GPR84, TCEA1P4, RP11-925D8.3, DROSHA, ZFP91-CNTF, RABGEF1, SLAMF1, MTCYBP23, MTND3P12, RAP1A, ABCF2, AC012513.4, PHOSPHO2, EVA1C, TNFSF8, UTP15, KDM2A, MTND5P32, MED26, ABLIM2, NABP1, PAICSP1,
STAT5A, NLRC4, WDR47, FDPSP3, MYH14, CEACAM3, ARPC3P1, SERTAD1, KRI1, MAP7D1, CTD-2036J7.1, LILRB2, R3HDM1, MDFIC, GLIS3, TAF3, BMAL1, CLEC5A, RP11-82O2.2, ELL, RP11-321N4.5, PROK2, EXOSC3P1, CAMTA2, DRC4,
PNPO, LDHAP7, PGAM1P7, ZBTB7A, RP11-676B18.2, PPP2R5E, PTP4A1, PSMD14, RP11-181C21.4, RHBDD1, CTD-2132N18.3, S100A9, RP11-447L10.1, PABPC1P2, KB-67B5.12, RP11-793H13.10, TAF4B, MXD1, ZNHIT6, COX20P1, JAK1, PNRC2P1, PTPN12, RSL24D1P1, PKMP5,
SIGLEC5, EPGN, SERPINB4, RP11-152F13.10, MTCO2P5, YJU2, PGAM4, HEXIM1, SLC25A33, ZFYVE28, NDEL1, TNFRSF1B, AFTPH, ADGRE1, NOM1, RP11-490H24.5, RP11-111F16.2, ZNF622, RP11-51L5.5, ABC7-481722F1.1, ARL5AP4, DNTTIP1, RAD23A, CA13, CFP,
ALOX12, SPDYA, N4BP1, SUMO2P6, TPM3P7, TFIP11, NDST2, OPTN, MTRR, TNIP1, RP11-536L3.4, ATP1B3P1, RP11-170L3.4, BECN1, PPP2R2A, RCN1P1, ACTR5, PTGES3P1, AC073621.2, MORC2, RASAL3, GPR75, CD55, HTATSF1P2, RP11-470B22.1,
TRIP10, PLOD2, IGHV3-60, PDE4A, NAMPT, NUP98, VN1R104P, FCN3, NCF2, ZFYVE1, DPM1, RP11-364P2.2, IGHVIII-67-4, CFAP206, CTC-527H23.1, HOXC8, GTF2IRD1P1, KLC2, RANBP9, TUBBP2, HLA-DOB, EXOSC3, ARMC10, C8A, PNO1,
RP11-343C2.11, WDR4, CCNG1P1, RP11-466G12.2, AL031601.4, UAP1, TSPYL2, SERPINB1, HAO1, THBS1, ECPAS, LOC102724594, SIRT1, USP16, RP11-686D22.7, LCP2, EFCAB14P1, AC141586.5, MTND6P9, VDAC1P2, SUMO2P1, RCN1P2, RBM19, RFFL, EIF4G3,
RGPD1, CHRAC1, TOR1B, USP4, GMPR, CTD-2319I12.10, PADI4, ATG12P2, IQSEC2, SCAF4, GOLGA1, BORCS5, PNLIPRP3, RRP12, NAMPTP1, TYROBP, AKR1C7P, NRBP1, ATP6V1B2, TUT1, DPRXP5, VDAC1P4, MTCO1P28, RP13-225O21.5, TMED5,
PTPN1, GCLM, RP11-8H2.1, CMC1, SERPINB7, UBE2F, NPLOC4, RBMS1P1, EIF3A, SPI1, UBE2G2, RNF111, AC019097.7, BDP1P, MOB3A, ELL3, DCAF4, BRDTP1, FTH1P2, UBAP1, RP11-108A14.2, RP11-603J24.7, OR2W6P, USP50, COX19
